# Abnormality of the heart valves

Organism: Homo sapiens
Source: Enrichr library DisGeNET
Set type: genes associated with a disease
Resource: https://www.disgenet.org

Genes (19):
- ARSB (arylsulfatase B)
- BRAF (B-Raf proto-oncogene, serine/threonine kinase)
- DYNC2LI1 (dynein cytoplasmic 2 light intermediate chain 1)
- EVC (EvC ciliary complex subunit 1)
- EVC2 (EvC ciliary complex subunit 2)
- FLNA (filamin A)
- GALNS (galactosamine (N-acetyl)-6-sulfatase)
- GLB1 (galactosidase beta 1)
- GLI1 (GLI family zinc finger 1)
- GUSB (glucuronidase beta)
- IDS (iduronate 2-sulfatase)
- IDUA (alpha-L-iduronidase)
- KRAS (KRas proto-oncogene, GTPase)
- LETM1 (leucine zipper and EF-hand containing transmembrane protein 1)
- MAP2K1 (mitogen-activated protein kinase kinase 1)
- MAP2K2 (mitogen-activated protein kinase kinase 2)
- NELFA (negative elongation factor complex member A)
- NSD2 (nuclear receptor binding SET domain protein 2)
- SMC1A (structural maintenance of chromosomes 1A)
